GO term: TRAPPI protein complex
Species: Caenorhabditis elegans
Database: Gene Ontology annotations
Description: A complex that tethers COPII vesicles at ER-Golgi intermediate compartment. Its role in this part of the vesicular transport may start at the ER exit sites. Binds to a component of the COPII coat. In yeast it includes the following subunits: Bet3 (as homodimer), Bet5, Trs20, Trs23, Trs31, Trs33 which are regarded as the core subunits of all TRAPP complexes in yeast.
Identifier: GO:1990070
Synonyms: TRAPP core complex
Parent terms: is a TRAPP complex; part of endoplasmic reticulum-Golgi intermediate compartment
Aspect: cellular component
Evidence codes: IBA biological aspect of ancestor

Genes annotated directly (1):
- trpp-5 (Trafficking protein particle complex subunit 5): part of, IBA
